Organism: Sus scrofa
Source: Gene Ontology annotations
Aspect: biological process
Evidence codes: IEA electronic annotation

Genes annotated directly (1):
- C9 (complement C9): involved in, IEA

Further genes annotated to more specific terms (56):
A0A286ZLI7, A0A287A642, A0A287B6K9, A0A8D0V7A2, A0A8D0YLA6, AZU1, C6, C7, C8A, C8B, C8G, CD2, CD226, CEBPG, CORO1A, CPSF6, CST11, CTSC, CTSH, DAO, DEFB115, DEFB125, DEFB128, ELANE, EMP2,
F2, FCGR1A, FCGR3A, GBP1, GNLY, GZMB, H2BC11, KIF5B, KLRK1, LCE3B, LOC100521232, LOC100521998, LOC106508817, LOC110260307, MPO, NFKBIZ, PCYOX1L, PGLYRP1, PIK3CB, PIK3R1, PLEKHM2, PRF1, PVR, RAB27A, S100A12,
STX11, STXBP2, ULBP1, VAMP7, VAMP8, VAV1

GO term: cell killing
Any process in an organism that results in the killing of its own cells or those of another organism, including in some cases the death of the other organism. Killing here refers to the induction of death in one cell by another cell, not cell-autonomous death due to internal or other environmental conditions.
Identifier: GO:0001906
Parent terms: is a cellular process
Child terms with annotated genes: leukocyte mediated cytotoxicity (36); killing of cells of another organism (26); complement-dependent cytotoxicity (1)
